Life stage: 126 min post first-cleavage Ce
Species: Caenorhabditis elegans
Database: WormBase development annotations
Description: The time period encompassing the 126th minute post first cleavage at 20 Centigrade with respect to Sulston's lineage tree.
Identifier: WBls:0000237
Parent terms: is a occurrent; is a C. elegans life stage occurring during gastrulation; part of gastrulating embryo Ce

Genes expressed at this stage: WBPaper00040986 (40):
- aptf-4 (Transcription factor aptf-4)
- B0310.2 (C2H2-type domain-containing protein;Putative zinc finger protein B0310.2)
- die-1 (C2H2-type domain-containing protein)
- dve-1 (Homeobox protein dve-1)
- egl-27 (Egg-laying defective protein 27;GATA-type domain-containing protein)
- end-3 (GATA-type domain-containing protein)
- eor-1 (C2H2-type domain-containing protein;Zinc finger protein)
- F16B12.6 (DUF7747 domain-containing protein)
- F38C2.7 (C3H1-type domain-containing protein)
- his-72 (Histone H3.3 type 2)
- hlh-1 (Myoblast determination protein 1 homolog)
- hlh-26 (Helix-loop-helix protein 26)
- hmg-11 (HMG)
- hnd-1 (Hand transcription factor 1)
- hsp-3 (Heat shock 70 kDa protein C)
- lin-13 (Zinc finger protein lin-13)
- lsy-27 (Zinc finger protein lsy-27)
- med-2 (GATA-type domain-containing protein)
- mep-1 (MOG interacting and ectopic P-granules protein 1)
- mml-1 (BHLH domain-containing protein;Protein WBSCR14 homolog)
- nhr-2 (Nuclear hormone receptor family member nhr-2)
- nhr-25 (Nuclear hormone receptor family member nhr-25)
- nhr-57 (Nuclear hormone receptor family member nhr-57)
- pal-1 (Homeobox protein pal-1)
- pes-1 (Forkhead box protein pes-1)
- pha-4 (Defective pharyngeal development protein 4)
- ref-1 (Regulator of fusion ref-1)
- sdc-2 (Sex determination and dosage compensation protein sdc-2)
- sdz-28 (BTB domain-containing protein)
- sdz-38 (C2H2-type domain-containing protein)
- sea-1 (T-box transcription factor 18)
- skr-8 (Skp1-related protein)
- sma-9 (Transcription factor sma-9)
- tbx-11 (Putative T-box protein 11)
- tbx-35 (T-box transcription factor tbx-35)
- tbx-37 (T-box protein 37)
- tbx-38 (T-box protein 38)
- tbx-8 (T-box transcription factor tbx-8)
- tps-2 (Alpha,alpha-trehalose-phosphate synthase;Trehalose-6-phosphate phosphatase C-terminal domain-containing protein)
- ZK185.1 (C2H2-type domain-containing protein;Coiled-coil domain-containing protein 52)
